# ZNF223 (zinc finger protein 223)

Organism: Homo sapiens
Source: ChEA3 tissue library, other lower GI
Content: genes co-expressed with the factor in samples of this tissue

Co-expressed genes (300):
ZNF613, ZNF879, AC019097.7, RP11-514O12.4, LPAL2, RNF2, PCDHB6, ZFP3, TRIM26BP, AC091492.2, AL592183.1, RP11-578F21.1, ZNF491, SSX3, MED7, ELOVL2, ZUP1, ZNF137P, ADO, NPM1P35, ANKRD18EP, EED, RP11-613H2.2, PAXBP1, MIER3,
ZNF256, SLC38A9, ZNF564, TLCD4-RWDD3, LNX1, B4GALT6, KLHDC1, AFG2B, RP11-101E3.5, ANKRD6, NANP, ZNF23, ZBTB26, ZNF322, TRIQK, PGGT1B, FTH1P1, RP11-950K24.2, JKAMP, SLC25A24, CUZD1, TIAL1, ZNF140, SNRPCP6, RP11-101E19.8,
RP11-416N13.1, PIGUP1, ADSS2, FP325317.1, SIRT1, ZNF180, PPP4R1L, GCFC2, HNRNPA1L2, TAF4B, API5, ZNF181, ZDHHC20, MYLK4, TAF1A, MFSD8, PARP4P2, KLRA1P, ZNF184, RNF111, G2E3, ZBTB14, ZNF823, SLC22A16, SLC9A6,
ZNF624, RP11-153M7.3, TXLNB, NFYB, RAB28P5, TAF5L, PCDHB12, MYO5BP1, MOSMO, XRCC4, RP11-814E24.3, RP11-366M4.11, PHTF1, CASD1, ZNF721, TRNT1, C2orf69, CTD-2062F14.2, ZW10, PWWP2A, CCNJ, RAB18, DCUN1D4, RAB11FIP2, ZNF887P,
ZNF204P, SNX16, DDX20, ELOCP19, TMEM128, DONSON, JRKL, IFT70A, TMF1, TAS2R20, RPE, ZNF33A, BROX, PEX3, RMP64, RP11-557J10.3, MFAP3, WDR89, RP5-1052I5.2, ZNF304, ZNF614, PPIAP33, YY2, TMEM184C, ZNF654,
PDE6C, RP11-366M4.1, CUL5, HNRNPU, ERCC8, RP11-835E18.4, YTHDC2, GABPA, UBE2Q2, AC008914.1, TMEM260, MASP2, ZNF727, TMEM65, SMC6, ITFG1, ATP5F1AP10, PNRC2, MBTD1, TMEM167A, FPGT-TNNI3K, ZFP90, OBI1, KRT17P5, RNF14,
PRPF39, RP11-488L18.4, IMPG1, ZNF816-ZNF321P, RMDN2, ZNF845, CAPN7, TRAPPC6B, TRMT5, NPM1P25, CARF, POLG2, INTS2, CREB1, SHLD2, RP11-295H24.3, RCOR3, ZNF354A, C6orf120, FNBP1L, ZRANB2, RBM18, ZNF540, DCAF17, TREML3P,
AGGF1, ZNF17, APLF, ZNF107, EPB41L5, DPY19L4, ERI2, TAS2R6P, AC069282.6, CCSAP, DNAJC27, CHIC1, DCK, RP11-92K2.2, CTC-493P15.2, HYCC2, ZNF112, USPL1, SMIM13, RBM45, TAF5, LL22NC03-80A10.6, GTF2IP14, GRPEL2, TIGD7,
GUF1, MCM9, CCDC160, MAPK8, SCRN3, NAA16, ORC2, C4orf33, PMS2P6, ZFP1, RP3-468K18.6, LRRC40, RPL6P25, ZNF615, DNAJB14, STXBP3, ZNF326, CALM2P2, IMPA1, RP11-526D8.11, SLC10A5, PFN1P2, ZNF28, TTC5, TSEN15,
BMS1P10, PIGK, YOD1, PHF11, TPT1P9, SIAH2, RP11-255H23.2, ZNF41, FAR1, GTF2H2C_2, ZNF404, CPNE3, RP11-110I1.5, USP1, SLC25A46, STRN, TAB3, GALNT7, AC008746.5, RP11-259P15.3, PHEX, PABIR1, CTD-3148I10.9, ERLEC1P1, ROCK1,
PPP2R5E, FTH1P19, RP11-536L3.4, CGGBP1, PAIP1P1, WDSUB1, MIS12, PRMT3, CBR4, SMIM15, ZNF770, ZNF883, ZBED5, FIRRM, KLHL42, BEND3, FKTN, FAM76B, ZDHHC17, PAN3, ST13P12, CH17-258A22.4, CTD-2331H12.8, ZNF702P, CHRFAM7A,
ZBTB33, AP5M1, ARL13A, CPEB2, HAUS6, TLCD4, LRRC39, ZNF627, CHM, NUP54, AACSP1, SUCLA2, BBS10, ALG10B, RPRD1A, DNA2, MTERF2, RP11-2H8.4, ROCK1P1, OSGEPL1, TRIM52, FXYD6-FXYD2, PP2D1, B3GALNT1, ZNF649
